Organism: Homo sapiens
Source: Probes & Drugs

Targets (11):
- HDAC1 (histone deacetylase 1): biochemical pActivity 5.55
- HDAC10 (histone deacetylase 10): biochemical pActivity 5.55
- HDAC11 (histone deacetylase 11): biochemical pActivity 5.55
- HDAC2 (histone deacetylase 2): biochemical pActivity 5.55
- HDAC3 (histone deacetylase 3): biochemical pActivity 5.55
- HDAC4 (histone deacetylase 4): biochemical pActivity 5.55
- HDAC5 (histone deacetylase 5): biochemical pActivity 5.55
- HDAC6 (histone deacetylase 6): biochemical pActivity 5.55
- HDAC7 (histone deacetylase 7): biochemical pActivity 5.55
- HDAC8 (histone deacetylase 8): biochemical pActivity 5.55
- HDAC9 (histone deacetylase 9): biochemical pActivity 5.55

Compound: PD186782
